Organism: Schizosaccharomyces pombe
Source: PomBase single-locus phenotype annotations

Genes whose perturbation gives this phenotype (1):
- acp2 (F-actin-capping protein beta subunit acp2): acp2delta (deletion, microscopy) PMID:36202103

Phenotype: exocytic vesicles present in decreased numbers at the fusion focus of mating cells
A physical cellular phenotype observed in the vegetative growth phase of the life cycle in which cells contain fewer exocytic vesicles than normal at the fusion focus of mating cells.
Identifier: FYPO:0008400
Parent terms: is a abnormal subcellular component during vegetative growth
